# Osteoblast differentiation and related diseases

Organism: Homo sapiens
Source: Harmonizome dataset WikiPathways Pathways 2024
Set type: pathway
Association: protein-pathway associations from curated pathways
Measurement: association by literature curation

Genes (118):
- FZD3 (frizzled class receptor 3)
- SMO (smoothened, frizzled class receptor)
- IHH (Indian hedgehog signaling molecule)
- RBPJ (recombination signal binding protein for immunoglobulin kappa J region)
- PRKCE (protein kinase C epsilon)
- FGF4 (fibroblast growth factor 4)
- MAPK10 (mitogen-activated protein kinase 10)
- FZD9 (frizzled class receptor 9)
- PRKCA (protein kinase C alpha)
- MYOD1 (myogenic differentiation 1)
- MAPK4 (mitogen-activated protein kinase 4)
- PRKCB (protein kinase C beta)
- FGF1 (fibroblast growth factor 1)
- PTCH1 (patched 1)
- WNT7A (Wnt family member 7A)
- PIK3CG (phosphatidylinositol-4,5-bisphosphate 3-kinase catalytic subunit gamma)
- PIK3C2B (phosphatidylinositol-4-phosphate 3-kinase catalytic subunit type 2 beta)
- HES3 (hes family bHLH transcription factor 3)
- FGF6 (fibroblast growth factor 6)
- PIK3R4 (phosphoinositide-3-kinase regulatory subunit 4)
- BMP4 (bone morphogenetic protein 4)
- FGF10 (fibroblast growth factor 10)
- WNT6 (Wnt family member 6)
- WNT3 (Wnt family member 3)
- WNT10A (Wnt family member 10A)
- WNT2B (Wnt family member 2B)
- WNT4 (Wnt family member 4)
- LRP6 (LDL receptor related protein 6)
- NOTCH3 (notch receptor 3)
- PIK3C3 (phosphatidylinositol 3-kinase catalytic subunit type 3)
- FGFR4 (fibroblast growth factor receptor 4)
- WNT8A (Wnt family member 8A)
- DLL4 (delta like canonical Notch ligand 4)
- BMPR1B (bone morphogenetic protein receptor type 1B)
- FZD10 (frizzled class receptor 10)
- WNT8B (Wnt family member 8B)
- STAT1 (signal transducer and activator of transcription 1)
- FZD1 (frizzled class receptor 1)
- DLL3 (delta like canonical Notch ligand 3)
- MAPK8 (mitogen-activated protein kinase 8)
- HEY1 (hes related family bHLH transcription factor with YRPW motif 1)
- SOX9 (SRY-box transcription factor 9)
- PRKCH (protein kinase C eta)
- WNT16 (Wnt family member 16)
- PRKCG (protein kinase C gamma)
- WNT1 (Wnt family member 1)
- WNT5A (Wnt family member 5A)
- PIK3CB (phosphatidylinositol-4,5-bisphosphate 3-kinase catalytic subunit beta)
- SMAD1 (SMAD family member 1)
- FGF2 (fibroblast growth factor 2)
- PIK3C2G (phosphatidylinositol-4-phosphate 3-kinase catalytic subunit type 2 gamma)
- NOTCH1 (notch receptor 1)
- BMP2 (bone morphogenetic protein 2)
- PRKCD (protein kinase C delta)
- BMPR2 (bone morphogenetic protein receptor type 2)
- WNT9B (Wnt family member 9B)
- HES2 (hes family bHLH transcription factor 2)
- LRP5 (LDL receptor related protein 5)
- FGF18 (fibroblast growth factor 18)
- WNT11 (Wnt family member 11)
- PIK3R1 (phosphoinositide-3-kinase regulatory subunit 1)
- MAPK12 (mitogen-activated protein kinase 12)
- PPARG (peroxisome proliferator activated receptor gamma)
- FZD4 (frizzled class receptor 4)
- WNT2 (Wnt family member 2)
- FGF8 (fibroblast growth factor 8)
- PIK3R5 (phosphoinositide-3-kinase regulatory subunit 5)
- HEY2 (hes related family bHLH transcription factor with YRPW motif 2)
- MAPK1 (mitogen-activated protein kinase 1)
- NOTCH4 (notch receptor 4)
- GLI3 (GLI family zinc finger 3)
- MAPK7 (mitogen-activated protein kinase 7)
- PRKD1 (protein kinase D1)
- WNT5B (Wnt family member 5B)
- PIK3R6 (phosphoinositide-3-kinase regulatory subunit 6)
- MAPK13 (mitogen-activated protein kinase 13)
- JAG1 (jagged canonical Notch ligand 1)
- JAG2 (jagged canonical Notch ligand 2)
- FGF5 (fibroblast growth factor 5)
- PRKDC (protein kinase, DNA-activated, catalytic subunit)
- FZD2 (frizzled class receptor 2)
- FGF9 (fibroblast growth factor 9)
- MAPK3 (mitogen-activated protein kinase 3)
- MAPK9 (mitogen-activated protein kinase 9)
- FZD7 (frizzled class receptor 7)
- PIK3C2A (phosphatidylinositol-4-phosphate 3-kinase catalytic subunit type 2 alpha)
- DLL1 (delta like canonical Notch ligand 1)
- MAPK11 (mitogen-activated protein kinase 11)
- FZD5 (frizzled class receptor 5)
- PRKCI (protein kinase C iota)
- PIK3CD (phosphatidylinositol-4,5-bisphosphate 3-kinase catalytic subunit delta)
- RUNX2 (RUNX family transcription factor 2)
- FGFR2 (fibroblast growth factor receptor 2)
- MAPK6 (mitogen-activated protein kinase 6)
- FGF7 (fibroblast growth factor 7)
- MAPK14 (mitogen-activated protein kinase 14)
- HES6 (hes family bHLH transcription factor 6)
- SMAD4 (SMAD family member 4)
- WNT10B (Wnt family member 10B)
- FGF3 (fibroblast growth factor 3)
- FZD6 (frizzled class receptor 6)
- WNT7B (Wnt family member 7B)
- GLI2 (GLI family zinc finger 2)
- WNT9A (Wnt family member 9A)
- NOTCH2 (notch receptor 2)
- SMAD9 (SMAD family member 9)
- FGFR1 (fibroblast growth factor receptor 1)
- BMPR1A (bone morphogenetic protein receptor type 1A)
- PIK3R3 (phosphoinositide-3-kinase regulatory subunit 3)
- FZD8 (frizzled class receptor 8)
- PIK3CA (phosphatidylinositol-4,5-bisphosphate 3-kinase catalytic subunit alpha)
- WNT3A (Wnt family member 3A)
- PRKCZ (protein kinase C zeta)
- SMAD5 (SMAD family member 5)
- FGFR3 (fibroblast growth factor receptor 3)
- PIK3R2 (phosphoinositide-3-kinase regulatory subunit 2)
- CTNNB1 (catenin beta 1)
- PRKCQ (protein kinase C theta)

Link: https://www.wikipathways.org/pathways/WP4787.html
